Decreased Circulating Serum Albumin Level MP:0005419
Mus musculus, Enrichr library MGI Mammalian Phenotype Level 4 2024

Set type: genes associated with a phenotype
Resource: http://www.informatics.jax.org/

Genes (209):
Aak1, Abca6, Abcg8, Acbd5, Ada, Adar, Adgrb1, Adnp2, Aff3, Agr2, Akap9, Alb, Anapc13, Ap1m2, Ap2a2, Ap4m1, Apip, Arhgap23, Arhgdia, Arl5c, Armc2, Arpc1b, Atg4b, Atn1, Atp5mk,
Atp8b2, B2m, Boc, Bpnt1, Cblif, CCL18, Cd2ap, Cdc42, Cebpa, Cep135, Cfap44, Cgrrf1, Chd7, Chd9, Clock, Cnbp, Cnpy1, Col17a1, Col4a2, Col4a4, Col4a5, Commd9, Comt, Cpap, Cracdl,
Cst6, Ctdspl, Ctsa, Cxcl14, Cxcr2, Cyb561, Cyb5d1, Cyp27a1, Cyp7a1, Dact3, Dbn1, Dbnl, Dguok, Dnajc14, Drc11, Dtx3l, Ehmt1, Elk4, Ell2, Elof1, Entpd5, Eps8l2, Erap1, Esco1, Esrp2,
Etv6, Fabp2, Fbf1, Fcgrt, Fcho2, Fgf23, Fndc3a, Gabarapl2, Galnt1, Galr2, Gdap2, Gfpt2, Gje1, Glrb, Gnao1, Gnb2, Gpcpd1, Gpr22, Gse1, Hddc2, Hdgfl1, Hgsnat, Hlx, Hnrnpc, Hpse2,
Hrnr, Hsd17b1, Il1a, Il22ra1, Il2ra, Ing4, Inhbc, Irgm1, Jag1, Jak1, Kif21b, Kl, Klf12, Klf7, Lamb2, Lamp5, Lcn2, Lrrc8c, Ltbp1, Lypd6b, Magel2, Man2b2, Med28, Mims2, Mmp11,
Mthfd1, Myzap, Nagk, Nfkbil1, Nrxn1, Oat, Paip1, Panx1, Pdcd7, Pear1, Pes1, Pex3, Plvap, Prkaa2, Rab36, Rcc2, Relb, Rhpn1, Rint1, Rnf10, Rrbp1, Rreb1, Rrm2b, Scube3, Sdc4,
Selenbp1, Sema3f, Sez6l, Sgpl1, Sik1, Slc1a4, Gda, Slc25a30, Slc29a3, Slc38a10, Slc39a5, Snx8, Sox21, Sptbn1, St18, Stard7, Strbp, Stx16, Sun1, Syt4, Taf6, Tars3, Tbc1d2b, Tdp1, Tead3,
Tent5a, Tex261, Tff1, Tgm6, Tm7sf2, Tmem161b, Tnip1, Topors, Tram2, Trim8, Tspan18, Txndc5, Tyw1, Ube2a, Ube3c, Ubp1, Ubr1, Ubr7, Ubtf, Ulk3, Usp32, Vkorc1l1, Wbp1l, Wbp2, Wdr45,
Wwox, Xrcc5, Zbtb43, Zfand6, Zfp207, Zfp42, Zmynd8, ZNF557, Zscan10
